Set: kinetochore assembly (GO:0051382)
Species: Caenorhabditis elegans
Database: WormEnrichr library GO Biological Process 2018
Set type: genes annotated to a Gene Ontology biological process

Genes (13):
bub-1, hcp-1, hcp-3, hcp-4, kbp-1, kbp-2, knl-1, knl-3, mis-12, ndc-80, npp-5, rod-1, zwl-1
